# NKX2-2 (NK2 homeobox 2)

Organism: Homo sapiens
Source: GTRD 20.06
Method: at least one ChIP-seq meta-cluster of the factor in the promoter, -1000 to +100 bp from the transcription start site

Bound genes (1460):
H4C12, SULT6B1, ENSG00000227036, SLC6A6, MRPL46, ELP3, NDUFB1, TFG, ISL2, LOC124904154, NECAP1, SETDB2, STAU1, TARS1, VRK3, EMG1, ST3GAL2, ZFP91, RAB27A, ISLR2, C4BPB, TTC14-DT, ZNF830, LMO7, ANP32E,
MAGOH, RPL21, PTPRO, AC093677.2, LOC124900275, CNOT12, ENSG00000229473, ENSG00000279354, CLDN12, SESN1, ITM2B, KBTBD2, ZFP36L2, LOC124905716, ENSG00000228293, NUP188, TYW1B, DERL2, GLO1, PGCKA1, ACHE, RPGRIP1L, TECR, PRR11, CRYZ,
ZNF74, ENSG00000271991, SUB1, MYO1D, SCP2, AP5Z1, B3GAT3, TPCN1, NSUN2, GSTCD, AL121761.1, ZNF407, UBE4B, ALDH4A1, THUMPD3, ERGIC2, SMIM14, SELENOOLP, HNRNPA2B1, UBLCP1, TTC32, MAP3K5, PIH1D2, GLTC1, TSG101,
NARF-AS2, MARCHF7, ENSG00000273269, DDX60L, TDP1, SERPINI1, FIRRM, VPS4B, THBS3-AS1, PPARD, TRIM23, ZBED8L, RTCA, GPR19, PPP6R3, LINC00471, PRPF31, CFAP298, YWHAZ, ENSG00000235790, MRRF, HIST1H3C, SLC39A6, NEMF, WASF2,
MIR1915, THBS4, POLR1C, TRPM7, LARS1, MLH1, GAB1, DEPDC4, INO80, SNORD101, ARSK, ZNF436-AS1, AL355297.3, GOT1-DT, ZSWIM7, LOC100507250, LINC02615, HOXA7, MKRN2, MRPS18A, CCDC150, LAMP1, RBM39, PAPSS1, PPP4R3B,
TACC2, IWS1, AC099343.2, PSMD6, STXBP3, PTPRH, KLHDC10, H2BC5, USP3-AS1, EID2B, ENSG00000187534, ENSG00000259522, SPRED2, ENSG00000217094, BTRC, ATP13A1, NUP107, RALBP1, RPL26, ENSG00000116957, ENSG00000204055, AL356019.1, DNLZ, SPNS1, CSNK1A1,
AF213884.3, PELO-AS1, CCNI, ENSG00000257052, REV3L, NCK2, LINC01126, LINC03014, REXO5, NDUFA6-DT, FAM156A, TMBIM1, CLCN7, ANXA2R-AS1, NCBP2, BCL2L14, SETD5, JADE2, MTCH1, MFSD8, AC026191.1, SHC4, ENSG00000256861, SOX6, DMAC2L,
CACYBP, STK25, CCNJL, PEX13, RPS6, UNC45A, MAP3K4, RAB11FIP3, RPPH1, IFT70B, XPO1, HMGN1, RNU6-563P, EIF3I, RPIA, DNAJB1, MTRF1L, RTN3, POLR2I, SNRPA1, R3HDM2-DT, CASP2, VTRNA1-1, PDCD2L, MAPKAP1,
C6orf52, KIZ, PSMC3IP, SNAPC5, ARPIN-AP3S2, WDR24, SLC7A11, ZNF446, ENSG00000272772, HNRNPA1, DPYSL2, EIF3A, RPL32, RPAP3, LINC01411, TRMT6, DOHH, LIMA1, RPRD1B, WBP4, CFAP69, LINC03015, TTC19, STARD4, MGST2,
SNX1, MALAT1, C12orf60, DCUN1D3, TRAPPC13, RBIS, RAVER1, HMGB3P22, AC010319.3, AC008686.1, TIMM8B, DMAC2, UFC1, ENSG00000256566, ERH, VPS50, SCAMP2, MMUT, SLC52A3, SSR2, AKAP9, HOXB6, SIAH1, NHSL1, RNF216,
MFSD1, CACNB2, ZNF460, HMBS, HSP90AB1, ENSG00000279114, CBX5, TMEM260, ZNF767P, ZNF473, MTERF1, TFPT, DMTF1, ARHGAP27, ATG12, AL355075.4, ENSG00000256950, COQ2, TRIQK, ENSG00000278013, HDAC5, TEN1-CDK3, RNU6-2, CCDC163, UBE2Q1,
SORBS1, ENSG00000229155, ZNF3, ZW10, EP300, CEP85, STAG1, RABIF, PRKCSH, ENSG00000261431, LTO1, ELP2, ESRP2, RAB28, FKBP3, ZNF684, SMARCAL1, RBM47, GALNT5, GSTA4, PSMC2, SEPTIN7, RNF111, FCHO2, WBP2,
TMEM219, RPS27A, UXS1, PHF12, CAMKMT, DMTF1-AS1, AC093620.1, CCDC137, ODAD3, G3BP1, WDR77, AC012313.7, RHEBL1, ENSG00000231154, NCBP2AS2, HNRNPC, TMEM205, MOCS2-DT, ENSG00000244573, ENSG00000256377, ERCC5, KIAA0586, CYP4F12, RAB30, LYPLAL1,
SLC36A1, POGLUT1, MGME1, AL117378.2, FNDC3A, GBA1, ABCB6, ENSG00000166848, TBCCD1, ENSG00000229388, PDSS1, CD320, PANK4, XPNPEP1, GAS5, AL109811.4, SERF2, CFAP96, NDUFS8, RNU6-112P, GNL1, HIGD2A, SLC4A1AP, SYMPK, PEF1,
AC087276.2, SKP1, ZC3HAV1, UQCRQ, AAGAB, WASHC2C, TRIM69, CRYBG1, KBTBD6-DT, ZFAND1, CHD2, TM2D3, EBLN3P, ZNF225, SNX24, AGPS, NCOR2, PROSER1, ILF3, ACSS2, DNAJC8, POM121, RACGAP1, WDR74, CLPB,
SMPD3, NDUFC2, POLR1G, ZSCAN16, HIST1H3B, LIN54, RNASEK, PARK7, LOC100131496, AL645941.3, RRAGC-DT, DDX46, AL359711.2, COQ8B, ERAP2, ENSG00000273299, BTBD8, MPC1, MDM4, RIGI, ENSG00000270177, SRPK1, RPS19, TRAPPC2L, CRTC3-AS1,
NPTN, PPFIA3, MRPS15, FAM120AOS, WWP2, TBCB, FXR1, ITPRID2, IFTAP, ENSG00000258325, LSG1, CHAC1, EIF2B1, RMI1, GBA1LP, ENSG00000271220, ENSG00000196605, ATG101, ENSG00000275294, CCDC159, VPS8, DCAKD, C1orf21, TFAM, FOXA3,
HSPA9, TRMT10C, ZNF628, AQR, CENPQ, PRLR, BMI1, MAP4K1, OXA1L-DT, RPS27L, MRNIP, ERV3-1, PLA2G2A, ATF7IP, RPP14, EXTL3, TRA2A, LSM8, SH3BP5L, G6PC3, RPL34-DT, AC114271.1, AC080013.5, ZRANB3, RAB29,
RNASE4, AC118553.1, PSMB7, ENSG00000237945, ATP10B, CCDC12, ZNF407-AS1, ANKRD13C-DT, AC020891.1, KITLG, TBC1D10A, EIF3K, ZNF774, PIGBOS1, ZNF343, CAST, CMC1, FAM162A, AL049780.2, PAK1IP1, OGDH, NDC80, S100A14, SREK1, PITX2,
GALNS, RAD51-AS1, WDR5B-DT, TMEM11-DT, CEP44, NUP35, ENSG00000253552, NCBP1, DYNLRB1, BTBD3, SNORD95, PPP2R1B, RAB2B, XPR1, SKIC3, ARMH3, MLLT3, RALA, NUF2, ZSCAN2, ERBB2, LIN52, ZNF77, ADNP, RBM48,
USP16, KATNBL1, KLHL12, ATP11B, GET4, ENSG00000282682, EID1, CDS2, UQCR11, HOXA10-HOXA9, GDPGP1, ENSG00000272801, ATP7B, TFDP2, EHD4, ENSG00000274414, ERCC6L2-AS1, CA13, SMIM14-DT, MRPL43, AGL, C17orf100, TBL1XR1, LARP6, NDFIP1,
OSR2, RIMKLB, SELENOW, MTERF4, QTRT1, HNRNPH3, KARS1, SDHD, P4HB, ADCY3, TARDBP, ENSG00000120709, COMMD10, AC078883.2, CIAO2A, AXDND1, RN7SK, ENSG00000263627, MOGAT3, EZH1, SH3RF2, PSME2P3, RRS1, SP8, SMAD5,
SZT2, RTN4IP1, SYAP1, ENSG00000270269, PRRC2C, MARCHF8, ENSG00000235944, AC009127.1, OXCT1, ZNF426-DT, UTP23, BCAS2, CEBPZ, ITSN1, AL118558.3, KCTD16, ZNF213, COX6B1, EIF2AK2, PIGS, SRSF10, ARRDC3-AS1, EMP1, HADHB, ZNF394,
RSL1D1, KIAA0319, ENSG00000281348, HIBADH, ILF2, SSR3, ENSG00000259171, AL121759.2, GTF2A2, DSG1-AS1, FERMT1, HOXA10, DNMT1, TMEM234, PIK3R1, DNAJC21, SULT1D1P, ARL2BP, EIF1, SRSF7, ERCC1, RMDN1, SLC18B1, USPL1, MICOS13,
NFE2L1-DT, AL356859.1, SNRPA1-DT, FGD6, H2BC6, CDON, KIF22, BCS1L, RNASEK-C17orf49, PRR15, IKBIP, AL023803.3, ENSG00000249572, NDUFS7, ATAD2, WARS1, GARS1, RND3, AASDH, NOD1, AP001107.3, PSMG3, RAD17, WDR5B, H4C16,
CREBRF, VPS13B, SMG7-AS1, UXT-AS1, HEMK2, ZNF213-AS1, AC006238.1, GSPT1, AGAP2-AS1, FAN1, CHP1, TTC14, ENSG00000279602, MORN4, PABPN1, PIK3CA, ENSG00000279029, PPP1R13L, EFHD1, BTNL8, ENSG00000184068, GTF3C2, DCDC1, PIM1, DENND2D,
TNKS, AC024651.2, BRCA1, ZNF225-AS1, JKAMP, YJU2, FAM174A-DT, PPP2CA, RNU2-17P, MAEA, TMEM266, ENSG00000246334, SKAP2, EIF5B, SLC25A46, CYB561A3, ENSG00000262304, HOMER1, SOBP, NDUFB6, ENSG00000257512, SMARCAD1, SLC11A2, SPR, TGIF1,
LAPTM4A, SUCLG1, LOC124901355, RNF10, AKAP19, EML6, R3HDM1, BTN3A3, ITFG2, H2AJ, OTUD4, DPM1, RETREG2, TCERG1, AC020910.5, CDK2AP2, LINC-PINT, DMXL2, CFAP57, ABHD14B, AL137071.1, ENSG00000228791, RANGAP1, ATXN2L, ENSG00000235084,
ENSG00000273433, AHCYL2, IFNLR1, LINC02777, TTI1, ENSG00000257433, RAD51, EIF5, DNAJC13, UGT1A6, MINDY1, RPL24, MARF1, DCTN4, COA6, ALKBH8, AUTS2, EXD1, CEP57L1, PCYT1A, TK2, RNY3, ENSG00000196295, EXD2, ASNSD1,
LINC02851, GEMIN2, PJA2, ZNF12, TEC, CHLSN, SRRM2-AS1, ODR4, ENSG00000271918, ORMDL3, TMEM183A, SNRNP27, C12orf57, ZCCHC8, AC004156.1, SUMF2, C19orf44, ZFP37, FRAT1, ZC3H12D, WDSUB1, ZNF426, SRP54, HPS1, DCTN6-DT,
ATAD2B, JPT1, VARS2, SBNO1-AS1, MCC, RNU2-2, KCTD9, IFT46, BAZ2B, ZBED5, SNORA7A, TFB1M, ARRDC3, COQ10B, EXPH5, TBC1D15, DOLK, AL357314.1, SUN1, SNX5, ENSG00000223734, BPNT2, AC024267.5, ENSG00000282836, METTL3,
NEK10, AL031665.2, WBP11, MIR3678, RAB5IF, SOS1, PGAP3, YIPF3, HECTD1, ENSG00000223745, RABGAP1L, SACM1L, IGF2BP3, SLC41A2, ZNF181, BOD1, PISD, MIA2, UBALD2, MSL2, CLN3, C19orf53, CDK13, GPR146, MCOLN1,
RPS29, ASB8, SDF2, SDHC, AD000671.3, DHX35, DNAJC18, PRKAG1, MOCS3, ERI2, APC, CNPPD1, ATP5PO, AC006076.1, C11orf71, MCCC2, ENSG00000267059, ENSG00000258704, SOX2-OT, PDXDC1, AC093821.1, ORAI1, ENSG00000182912, GGT7, TMEM11,
ACP6, HSD11B1L, CEBPZOS, PIPOX, AC005785.1, MMADHC, LINC02366, EPRS1, SRRM2, UFD1, TMC1, CEP63, COPZ1, NFATC2IP, CCT6B, RFX3, MIR7111, ENSG00000224157, CYB5D1, ARHGAP5, CTDSPL2, CANX, TOE1, AC008897.3, SYTL2,
GOT1, MAP3K13, H4C3, GFM1, MED8, CALM2, LINC03009, MBD4, RBM27-POU4F3, RPS27, MYBBP1A, ENSG00000233825, RACK1, AC022201.2, MMACHC, SUGP2, NCLN, MIR1915HG, ENSG00000273654, AF129075.2, MEF2C, MGST3, PRPF39-DT, NCAPG2, TEN1,
GRPEL2, LYRM1, C11orf52, FER, HMGB1, TDO2, SPINK5, ABCF2, ENSG00000258957, LAMA3, OXA1L, RSRC2, RLIM, KAT5, METTL18, FBXW11, DDB1, NKAPD1, ENSG00000152926, PALS1, MIR4757, KNTC1, SRP19, ARMC6, RNU6-502P,
ZNF142, CRAT, CKAP2, ENSG00000251209, SLC22A5, RPL27A, ZNF436, LUC7L2, TMEM232, CREBZF, SRSF4, LINC02068, RBM25, ENSG00000235354, NAA38, NUDT12, GTPBP6, TMCO6, RACK1P1, NDE1, ANKRD13C, MEF2A, LSM2, TMSB10, TRPC4AP,
BLM, AP3S1, ISOC1, ZNF25, DAB1, SLC38A7, FAM174A, TMEM109, PLOD3, INTS12, RBM27, UMPS, NARF, ACAD10, RRP12, MIR4512, XRCC1, SHLD3, C11orf58, BMS1, CLRN3, ENSG00000272869, MATCAP2, CD164, VPS33A,
STAT6, CNOT6, TNRC6B, TRIM37, MAP4K3, MTOR, FBXL19, SRD5A1, ENSG00000259595, PRDX3, VAPA, CAB39L, FARSB, RPUSD3, AHCTF1, SERGEF, NMT1, ENSG00000237753, SUPT6H, FBXO33, ZBTB7C, APBB2, HACD2, ACTR3B, HNRNPA3,
CCDC125, BNIP2, RAB3D, IPO4, SLAIN2, HSPA5, EFCAB14, TNK2, NFKBIZ, MOCS2, MORF4L2, SPRY4, C21orf91, ITFG2-AS1, ENSG00000277553, XPOT, MRPS22, MCFD2, TMEM39A, MUTYH, TTC17, SEC11C, MRPS11, OPA1, NIPAL1,
EFCAB6-DT, RNF32-DT, CAAP1, ARPIN, DYNC2H1, BCL2L13, OXLD1, NHLRC3, NRBF2, THRAP3, CDC27, EHHADH, P4HA1, MIR4521, ENSG00000258311, ILF3-DT, PPIA, TARBP1, NDUFB9, FAM21EP, LOC127814295, ROCK2, MIR3646, SEMA3C, CUL5,
RRH, PTPRE, NSA2, BTBD1, BRD8, EFCAB11, MEF2C-AS2, TRAF3IP2, ATR, SNORD13, AC127002.2, ENSG00000234690, CALR3, RPLP2, DPP9, ENSG00000248693, RBM4, ZBTB5, RHOBTB3, BCO1, LSM6, ENSG00000228737, AP000781.1, MRPL48, HSD17B2,
COMMD9, INO80B-WBP1, ACOX1, EFCAB6, NUB1, PSMD9, BCL6, PKIB, HOXC-AS2, AC105137.2, DDX10, CSNK2A1, RAB30-DT, SPC25, TATDN1, BCKDHB, MOSPD3, FUZ, FOS, MED4, AKT2, FAM13A, ANG, AP001267.1, PTGS2,
CHD8, SNHG4, TBL3, TMEM138, ENSG00000265451, DLEU2, SUPT7L, SLC39A9, GLRX, MRPL24, NCOA3, PRR7, TNKS2, INO80D, ING1, AC103952.1, AC090844.2, ALDH6A1, FMNL3, PCCA, ZBED5-AS1, IFT122, ZMAT2, ENSG00000230530, LRRC31,
SAE1, RPUSD2, AC145285.3, PIDD1, NDUFAF6, LPXN, MATR3, CDC45, H2BC13, NR2F2, HERC6, ERCC4, BRCA2, TMEM222, RBM7, ENSG00000280987, ENSG00000231304, KIF20A, AGR2, DPAGT1, ERCC8, ANXA4, TKFC, TAF12, NR6A1,
CNIH1, POLR3D, TXNDC9, ZC3H11A, NPM1, CBLB, RRS1-DT, ZNF24, RBBP4, BLOC1S1, OSGEPL1-AS1, CBY1, PRKCI, UQCRB, FAM135A, ENSG00000272139, OSBPL8, ENSG00000237301, ERCC2, EDN1, CC2D2B, PPM1D, NDUFAF7, WASHC2FP, WASHC2A,
LRRC66, TTC7A, USP22, CCNB1, SEPTIN7-DT, EDEM2, SIRT4, ITPR1-DT, DRC10, MIRLET7IHG, MIR194-2HG, PTPA, GRB2, CALCOCO1, POLR2K, PPP4R1, ENSG00000243766, ENSG00000261832, FHDC1, YJU2B, GTF2H4, PWWP2A, KDM4C, RPS12, SLC25A12,
HTD2, TRAPPC6B, DCTN2, SRSF5, SLCO2B1, NFE2L3, UBE2L6, GCNT3, ISOC2, IFRD2, SGO1, CFAP298-TCP10L, EHF, HOXA-AS3, TTI2, MCU, CAP1, CPSF2, EIF3E, SMG7, ATP5PF, TRAF3IP2-AS1, MTPAP, ZNF687, LOC100652758,
AL139099.1, MYOF, SUPT4H1, OSGEPL1, HNRNPK, AAK1, NDUFA6, PDCD10, RAB18, RPS17, MIA3, Y_RNA, CLNS1A, MAP7, FTO, NBN, SLC20A1, CNNM2, CCZ1P1, NEK7, ZNF770, SPRYD4, RPL41, SHPK, ENSG00000263809,
TMEM109-DT, EEF1AKMT1, HES1, ITPR1, CTNS, MIIP, PDK2, NUDCD1, NWD1, SPATA17, RNF126, ENSG00000263307, DNAJC24, PPP1R12B, SEMA4F, RBKS, RNU6-841P, EMC9, DGUOK, REG4, H3-3B, ZFC3H1, CCDC127, MOB4, LINC02971,
SLCO5A1, SNX10, LIN37, SCARNA16, RNU7-1, GABPA, LINC01852, SPICE1, TNRC18, MCM8, NFXL1, SLC39A11, MARS2, USP34, RAB7A, ZNHIT1, PHACTR4, ARL5A, FKTN, IDH3B, GPATCH2, PHB2, OMA1, TMEM259, ACADM,
PIGB, HERPUD1, ENSG00000205464, TOMM7, ENSG00000215067, PREPL, ZBED6, PCAT7, TPR, SYF2, RBM34, UNK, RGS5, ZAR1L, PIGL, ENSG00000255073, MYG1, ARHGEF37, AC015912.1, USP28, NFE2L1, NOL6, BAG6, NUMA1, PYROXD1,
TIMM9, PVR, CWC22, SLCO5A1-AS1, PRPF19, PPP1R12A, SMARCAD1-DT, ZCWPW1, RPL7L1, EIF3H, GFM2, NAGLU, FAM114A2, SLCO3A1, PRR3, MIR320A, TWNK, MEIS1, INTS2, MICOS10, PRP4K, HOXB3, HOXA3, GRPEL1, ANKRD17,
SNHG20, ENSG00000269921, SNCAIP, THAP2, ERCC6L2, AL158151.3, PCBP2, WNK1, MIX23, ENSG00000270136, AC079305.3, LINC02168, C10orf143, CSDE1, ENSG00000255292, MNAT1, EBNA1BP2, ENSG00000244239, PHTF2, SYVN1, SERBP1, ENSG00000252850, USF3, AP000769.2, SURF6,
SMIM10L1, AC105020.6, FGFBP3, RXFP4, RBCK1, ENSG00000261067, ETFA, NEDD9, EMG1-1, STK11IP, TPBG, GPR160, TMEM229B, RAD51AP1, UXT, KBTBD6, HERC4, CKAP2-DT, NSMCE3, ZNF292, PUS10, PFDN4, CDCA2, AP2S1, SBDSP1,
SRGAP3, SPIN1, ZDHHC14, ENSG00000255663, CCNL1, CCAR2, TSHZ1, CHRNB1, WDR62, RPP38, GDAP1, ORC5, RN7SL3, RPL36, RSBN1L, FKBP2, MVB12A, LETM1, RPL30, EPM2AIP1, NOSIP, ALOXE3, SHROOM3, SEC14L1, HDAC8,
ALDH7A1, BRD10, BANF1, TMBIM6, B4GALNT1, ENSG00000239523, SLC39A8, PHLPP2, TIMELESS, TOX4, AC097639.1, BRD2, RAD9A, CLNK, SART3, ACTR1A, THADA, VASH2, H3C1, FAM227A, ITGB6, LOC124900193, H3C10, H4C4, MTUS1-DT,
RPS23, ITGA7, PLAC8, ENSG00000279048, AP2M1, HSPA8, ENSG00000277602, RPL34, SERP1, HIRIP3, HSPD1, RBBP8, EPS8, ENSG00000145979, ENC1, INO80E, QRSL1, VPS13B-DT, MIS12, CNTRL, GDF9, TMCO4, NDUFC2-KCTD14, AC004080.2, GABARAPL1,
ENSG00000197099, MEPCE, INO80B, SPATS2L, CUL2, WDR25, LYSMD3, HSPE1, UFSP2, GABARAP
